Curated Gene Ontology annotations of one organism
Evidence codes: EXP inferred from experiment; IDA direct assay; ISS sequence or structural similarity; TAS traceable author statement

effector-mediated activation of plant hypersensitive response by symbiont (biological process, GO:0080185)
- EIX (Ethylene-inducing xylanase): involved in, EXP PMID:15155877

polysaccharide catabolic process (biological process, GO:0000272)
- 6GAL (Endo-beta-1,6-galactanase): involved in, IDA PMID:12543554

cytoplasm (cellular component, GO:0005737)
- pgk1 (Phosphoglycerate kinase): located in, ISS

extracellular region (cellular component, GO:0005576)
- EIX: located in, EXP PMID:16668506; located in, EXP PMID:16653240

host cell membrane (cellular component, GO:0033644)
- EIX: located in, IDA PMID:15155877

mitochondrion (cellular component, GO:0005739)
- pgk1: located in, ISS

endo-1,4-beta-xylanase activity (molecular function, GO:0031176)
- EIX: enables, TAS PMID:15155877; enables, EXP PMID:16668223

hydrolase activity, hydrolyzing O-glycosyl compounds (molecular function, GO:0004553)
- 6GAL: enables, IDA PMID:12543554

phosphoglycerate kinase activity (molecular function, GO:0004618)
- pgk1: enables, ISS

Organism: Trichoderma viride
